ZNF583 (zinc finger protein 583)
Homo sapiens, ChEA3 tissue library, circulatory

Content: genes co-expressed with the factor in samples of this tissue

Co-expressed genes (300):
FAM204A, LAMTOR3, MORC3, TTC17, GCFC2, REST, USP16, ZNF644, TSLIG2, UTP23, SAR1B, ZNF626, UFM1, ARB2A, SDCCAG8, COQ10B, ZNF606, NKAP, HCFC2, RRN3P1, PIBF1, ZNF567, MOB4, THAP5, ZCCHC7,
ERCC4, CEP112, SLC33A1, TRIP11, ZNF28, FNIP1, CDC40, UFL1, TRMT5, LRIF1, ZNF841, MOSPD2, CDC37L1, ARK2N, KRR1, MYNN, THAP6, FNBP1P1, CCDC112, CYP20A1, ZNF761, DPP8, GTPBP10, ZHX1, TRNT1,
GPALPP1, ZNF432, UBE3A, TTC14, DCUN1D1, CCDC66, CFAP97, TRAPPC13, USP47, TOGARAM1, SPATA7, YIPF6, FAM114A2, LYSMD3, RUFY2, ANKRD49, PPP1R12A, C9orf85, CUL5, VTI1A, ERCC6L2, RYR3, ALG11, ZNF555, PCF11,
DCUN1D4, ODR4, COX18, GIN1, POLI, ZNF234, ZNF564, BLZF1, SRFBP1, TLK2, SHOC2, TBC1D23, ZNF25, NCK1, ZNF24, PYROXD1, ZNF426, PEX1, PPIL4, POLK, ANGEL2, ZNF800, PPP1R2, AFTPH, CENPC,
DIS3, KIF27, MACO1, RAB5A, TYW5, TBC1D12, PRPF39, KLHDC1, METTL8, RB1CC1, ZNF134, ZFY, ZNF770, MTPAP, ATG12, CCDC162P, MARCHF7, LIN7C, ZNF766, NRG4, MED17, BROX, FBXW7, ZNF542P, ZBTB11,
ZNF667, ZNF654, PIK3C3, XIAP, U2SURP, BDP1, LIN28A, CEP290, RIT1, CTD-2026D20.3, ZNF568, PHF11, KRABD5, ZNF611, ZNF546, NRIP1, SP100, PAPOLG, SENP6, DENND4A, SKIL, EEA1, BRD10, EDRF1, AC074141.3,
FAM76B, TMF1, SLC35A5, RP3-499B10.3, NPHP3, MTHFD2L, CYLD, PIPOX, CNGB1, CWF19L2, ERBIN, PUS10, BBX, PPHLN1, MLANA, THOC2, METTL14, PIGB, METTL15, ZNF487, NCCRP1, PKD2L2, IFT38, THUMPD1, BBIP1,
RP11-177B4.1, ZNF528, TMEM39A, COMMD2, ZNF781, CLINT1, ZNF813, RGR, UBR2, ZNF254, CDK13, PMS1, RLF, SIKE1, ZNF227, ZNF148, MIER1, ZNF566, RSF1, NAPG, ZNF224, ZNF486, PNPLA8, ZBTB38, TAX1BP1,
CLVS1, ZNF717, ZNF836, MTX3, TMEM161B, ZNF791, BAG4, GVQW1, CTD-2245F17.3, RP11-123C21.2, GTF2IRD2B, LIX1, SOS2, KIN, ZFX, GTF2H1, BIRC2, ZNF829, CDC73, GORAB, PPP4R3B, MIA2, SMC5, TMEM67, NEK1,
XRRA1, TVP23C, GOLGB1, ZNF550, ZNF548, SMIM19, DCAF17, MGA, XRN1, RC3H1, SPTY2D1, SOCS4, ADGRF1, ARL5B, UBE2Q2, MED13, TAOK3, ZNF33B, TNFRSF9, ZBED5, RNF13, RP11-809N15.3, ST7L, ZFP62, ZFP30,
ZNF677, ZNF844, NSUN6, TULP4, BRAF, TTC39B, RPP14, PGGT1B, ZNF675, RBM26, ALOX12P2, MRPS31P5, CCDC90B, QTMAN, RABGGTB, ZNF253, DNAL1, MTMR9, ESCO1, UBL3, RAB3GAP2, PATL2, RASA2, RO60, ABRAXAS1,
INPP5B, BSPRY, TOR1AIP2, SLC30A7, ZNF518A, ZNF518B, RNF6, HYPK, KATNAL2, ABI1, UBR1, SLC4A7, EVI5, AC005752.10, DR1, AKAP9, TPI1P1, FAM227A, CARF, ZKSCAN3, ZNF252P, TOPORS, TMEM184C, WAPL, BOD1L1
